Phenotype: Increased endomysial connective tissue
Species: Homo sapiens
Database: Human Phenotype Ontology gene annotations
Description: An increased volume of the endomysium, which is a connective tissue sheath that surrounds each muscle fiber. Together, bundles of muscle fibers form a fasciculus, surrounded by another layer of connective tissue called the perimysium.
Identifier: HP:0100297
Synonyms: Endomysial fibrosis
Parent terms: is a Abnormal muscle fiber morphology

Genes with this phenotype in their diseases (42):
- ABCD3 (ATP binding cassette subfamily D member 3): (OMIM:621446)
- ACTA1 (actin alpha 1, skeletal muscle): congenital myopathy 2B (OMIM:620265, 1/1); congenital myopathy 2c, severe infantile, autosomal dominant (OMIM:620278, 1/1)
- ANO5 (anoctamin 5): Anoctamin-5-related limb-girdle muscular dystrophy R12 (ORPHA:206549, frequent)
- ANXA11 (annexin A11): inclusion body myopathy and brain white matter abnormalities (OMIM:619733)
- CACNA1S (calcium voltage-gated channel subunit alpha1 S): congenital myopathy 18 (OMIM:620246, 4/9)
- CFL2 (cofilin 2): nemaline myopathy 7 (OMIM:610687, 1/2)
- CHKB (choline kinase beta): megaconial type congenital muscular dystrophy (OMIM:602541, 15/15)
- COL12A1 (collagen type XII alpha 1 chain): Ullrich congenital muscular dystrophy (ORPHA:75840, very frequent)
- COL6A1 (collagen type VI alpha 1 chain): Ullrich congenital muscular dystrophy (ORPHA:75840, very frequent)
- COL6A2 (collagen type VI alpha 2 chain): Ullrich congenital muscular dystrophy 1B (OMIM:620727, 3/3); Bethlem myopathy 1B (OMIM:620725, 2/2); Ullrich congenital muscular dystrophy (ORPHA:75840, very frequent)
- COL6A3 (collagen type VI alpha 3 chain): Ullrich congenital muscular dystrophy (ORPHA:75840, very frequent)
- DNM1L (dynamin 1L): encephalopathy, lethal, due to defective mitochondrial peroxisomal fission 1 (OMIM:614388, 2/2)
- DTNA (dystrobrevin alpha): myopathy with myalgia, increased serum creatine kinase, and with or without episodic rhabdomyolysis 2 (OMIM:620971, 4/8)
- FASTKD5 (FASTK mitochondrial RNA regulator 5): (OMIM:621431, 1/2)
- GIPC1 (GIPC PDZ domain containing family member 1): oculopharyngodistal myopathy 2 (OMIM:618940, 12/12)
- GUK1 (guanylate kinase 1): mitochondrial DNA depletion syndrome-21 (OMIM:621071, 2/4)
- HMGCR (3-hydroxy-3-methylglutaryl-CoA reductase): muscular dystrophy, limb-girdle, autosomal recessive 28 (OMIM:620375, 2/3)
- HNRNPA1 (heterogeneous nuclear ribonucleoprotein A1): inclusion body myopathy with early-onset Paget disease with or without frontotemporal dementia 3 (OMIM:615424)
- HSPB8 (heat shock protein family B (small) member 8): myopathy, myofibrillar, 13, with rimmed vacuoles (OMIM:621078, 1/1)
- LAMA2 (laminin subunit alpha 2): congenital merosin-deficient muscular dystrophy 1A (OMIM:607855)
- LARGE1 (LARGE xylosyl- and glucuronyltransferase 1): muscular dystrophy-dystroglycanopathy (congenital with brain and eye anomalies), type A6 (OMIM:613154, 1/2)
- MAP3K20 (mitogen-activated protein kinase kinase kinase 20): myopathy, centronuclear, 6, with fiber-type disproportion (OMIM:617760, 2/4)
- MEGF10 (multiple EGF like domains 10): congenital myopathy 10B (OMIM:620249, 3/3)
- MLIP (muscular LMNA interacting protein): myopathy with myalgia, increased serum creatine kinase, and with or without episodic rhabdomyolysis 1 (OMIM:620138, 1/1)
- MYL1 (myosin light chain 1): congenital myopathy with reduced type 2 muscle fibers (OMIM:618414, 2/2)
- MYOT (myotilin): Distal myotilinopathy (ORPHA:98911, frequent)
- NOTCH2NLC (notch 2 N-terminal like C): oculopharyngodistal myopathy 3 (OMIM:619473, 7/7)
- PACSIN3 (protein kinase C and casein kinase substrate in neurons 3): congenital myopathy 27 (OMIM:621343, 1/2)
- POMGNT1 (protein O-linked mannose N-acetylglucosaminyltransferase 1 (beta 1,2-)): autosomal recessive limb-girdle muscular dystrophy type 2O (OMIM:613157, 1/1)
- RFC4 (replication factor C subunit 4): Morimoto-Ryu-Malicdan neuromuscular syndrome (OMIM:621010, 1/1)
- SELENON (selenoprotein N): rigid spine muscular dystrophy 1 (OMIM:602771, 8/8)
- SGCA (sarcoglycan alpha): autosomal recessive limb-girdle muscular dystrophy type 2D (OMIM:608099, 1/1)
- SGCG (sarcoglycan gamma): Gamma-sarcoglycan-related limb-girdle muscular dystrophy R5 (ORPHA:353, frequent); autosomal recessive limb-girdle muscular dystrophy type 2C (OMIM:253700, 1/1)
- SLC12A6 (solute carrier family 12 member 6): Charcot-Marie-Tooth disease, axonal, IIa 2II (OMIM:620068, 1/1)
- SNUPN (snurportin 1): muscular dystrophy, limb-girdle, autosomal recessive 29 (OMIM:620793, 9/9)
- SYNE1 (spectrin repeat containing nuclear envelope protein 1): arthrogryposis multiplex congenita 3, myogenic type (OMIM:618484, 1/2)
- TNPO3 (transportin 3): autosomal dominant limb-girdle muscular dystrophy type 1F (OMIM:608423)
- TOR1AIP1 (torsin 1A interacting protein 1): autosomal recessive limb-girdle muscular dystrophy type 2Y (OMIM:617072, 1/1)
- TRIM63 (tripartite motif containing 63): hypertrophic cardiomyopathy 31 (OMIM:621270, 1/1)
- TRIP4 (thyroid hormone receptor interactor 4): congenital muscular dystrophy-respiratory failure-skin abnormalities-joint hyperlaxity syndrome (OMIM:617066, 3/3)
- TTN (titin): early-onset myopathy with fatal cardiomyopathy (OMIM:611705, 2/5)
- VRK1 (VRK serine/threonine kinase 1): neuronopathy, distal hereditary motor, autosomal recessive 10 (OMIM:620542, 1/1)
